Organism: Homo sapiens
Source: Probes & Drugs

Targets (5):
- EDNRB (endothelin receptor type B): antagonist; biochemical pActivity 6.41; cellular pActivity 6.21
- TSPO (translocator protein): biochemical pActivity 5.67
- EDNRA (endothelin receptor type A): antagonist; drug target
- DRD3 (dopamine receptor D3): biochemical pActivity 6.0
- SLC6A2 (solute carrier family 6 member 2): biochemical pActivity 5.32

Compound: MACITENTAN
